Organism: Caenorhabditis elegans
Source: Gene Ontology annotations
Aspect: biological process
Evidence codes: IBA biological aspect of ancestor; IGI genetic interaction; IMP mutant phenotype

Genes annotated directly (6):
- gcy-8 (Receptor-type guanylate cyclase gcy-8): involved in, IGI with kcc-3 (occurs in AFD) PMID:27062922; IMP (occurs in AFD) PMID:27062922
- kcc-3 (Amino acid permease;Potassium/chloride cotransporter 3): involved in, IGI with gcy-8 PMID:27062922; IMP (occurs in AFD) PMID:27062922
- pde-1 (Phosphodiesterase;putative 3',5'-cyclic phosphodiesterase pde-1): involved in, IGI with pde-5 (occurs in AFD) PMID:27062922
- pde-5 (putative 3',5'-cyclic phosphodiesterase pde-5): involved in, IGI with pde-1 (occurs in AFD) PMID:27062922
- prmn-1 (PRoMiNin (5-transmembrane domain glycoprotein) homolog): involved in, IBA
- wsp-1 (CRIB domain-containing protein): involved in, IGI with gcy-8 (occurs in AFD) PMID:27062922; IMP (occurs in AFD) PMID:27062922

Further genes annotated to more specific terms (2):
act-5 daf-25

GO term: microvillus organization
A process that is carried out at the cellular level which results in the assembly, arrangement of constituent parts, or disassembly of a microvillus, a thin cylindrical membrane-covered projection on the surface of a cell.
Identifier: GO:0032528
Synonyms: microvillus organisation
Parent terms: is a plasma membrane bounded cell projection organization
Child terms with annotated genes: microvillus assembly (2)
